Set: abnormal mhc ii cell surface expression on macrophages
Species: Mus musculus (genes given as human orthologs)
Database: Harmonizome dataset MPO Gene-Phenotype Associations
Description: anomaly in the ability of macrophages to express major histocompatibility complex class II at the cell surface (Mammalian Phenotype Ontology, MP_0005040)
Link: http://www.informatics.jax.org/searches/Phat.cgi?id=MP:0005040
Set type: phenotype
Association: gene-phenotype associations from phenotyping studies of knockout mice
Measurement: association by various assays depending on phenotype

Genes (7):
CIITA CSF2 HLA-DQA1 IFNG NUP98 RFX5 STAT1
